# catenin complex

Organism: Caenorhabditis elegans
Source: Gene Ontology annotations
Aspect: cellular component
Evidence codes: IBA biological aspect of ancestor; IDA direct assay; IPI physical interaction

Complex of peripheral cytoplasmic proteins (alpha-, beta- and gamma-catenin) that interact with the cytoplasmic region of uvomorulin/E-cadherin to connect it to the actin cytoskeleton.

Genes annotated directly (7):
- jac-1 (Fibronectin type-III domain-containing protein;Juxtamembrane domain-associated catenin): part of, IDA PMID:26443865
- hmr-1 (Cadherin-related hmr-1): part of, IPI with hmp-2 PMID:10952315; IPI PMID:25850673; IDA PMID:26443865
- bar-1 (Beta-catenin/armadillo-related protein 1): part of, IBA
- wrm-1 (Armadillo repeat-containing protein wrm-1): part of, IBA
- hmp-1 (Alpha-catenin-like protein hmp-1;Vinculin): part of, IPI PMID:25850673; IDA PMID:26443865; IBA
- apr-1 (Adenomatous polyposis coli protein;Adenomatous polyposis coli protein-related protein 1): part of, IBA
- hmp-2 (Armadillo/beta-catenin-like repeat protein;Beta-catenin-like protein hmp-2): part of, IPI with hmr-1 PMID:10952315; IPI PMID:25850673; IDA PMID:26443865; IBA

Identifier: GO:0016342
Parent terms: is a plasma membrane protein complex; part of extrinsic component of plasma membrane
